regulation of TOR signaling
Danio rerio, Gene Ontology annotations

Any process that modulates the frequency, rate or extent of TOR signaling.

Identifier: GO:0032006
Synonyms: regulation of target of rapamycin signaling pathway; regulation of target of rapamycin signalling pathway; regulation of TOR signaling pathway; regulation of TOR signalling pathway
Parent terms: is a regulation of intracellular signal transduction
Regulates: regulates TOR signaling
Child terms with annotated genes: negative regulation of TOR signaling (30); positive regulation of TOR signaling (18); regulation of TORC1 signaling (34); regulation of TORC2 signaling (4)
Aspect: biological process
Evidence codes: IBA biological aspect of ancestor; IEA electronic annotation; IGI genetic interaction; IMP mutant phenotype; ISS sequence or structural similarity

Genes annotated directly (11):
- tsc1a (TSC complex subunit 1a): acts upstream of or within, IMP PMID:19008302
- tmem127 (transmembrane protein 127): involved in, IBA
- ift57 (intraflagellar transport 57 homolog (Chlamydomonas)): acts upstream of or within, IMP PMID:19008302
- sack1d (scaffolding CK1 anchoring protein D): involved in, IBA
- fbxw7 (F-box and WD repeat domain containing 7): acts upstream of or within, IGI with ZFIN:ZDB-GENO-160715-2 PMID:26538655
- naa35 (N-alpha-acetyltransferase 35, NatC auxiliary subunit): acts upstream of or within, IMP PMID:16484612
- gba1 (glucosylceramidase beta 1): involved in, IEA
- fbxo9 (F-box protein 9): involved in, ISS
- mtor (mechanistic target of rapamycin kinase): acts upstream of or within, IGI with ZFIN:ZDB-GENO-160715-2 PMID:26538655
- ift172 (intraflagellar transport 172): acts upstream of or within, IMP PMID:19008302
- lamtor3 (late endosomal/lysosomal adaptor, MAPK and MTOR activator 3): involved in, IEA

Further genes annotated to more specific terms (46):
- akt1s1 (AKT1 substrate 1 (proline-rich))
- atm (ATM serine/threonine kinase)
- castor1 (cytosolic arginine sensor for mTORC1 subunit 1)
- ddit4 (DNA damage inducible transcript 4)
- depdc5 (DEP domain containing 5, GATOR1 subcomplex subunit)
- deptor (DEP domain containing MTOR interacting protein)
- gpr137ba (G protein-coupled receptor 137Ba)
- grk5l (G protein-coupled receptor kinase 5 like)
- gsk3ba (glycogen synthase kinase 3 beta, genome duplicate a)
- gsk3bb (glycogen synthase kinase 3 beta, genome duplicate b)
- itfg2 (integrin alpha FG-GAP repeat containing 2)
- kics2 (KICSTOR subunit 2)
- lamtor1 (late endosomal/lysosomal adaptor, MAPK and MTOR activator 1)
- lamtor2 (late endosomal/lysosomal adaptor, MAPK and MTOR activator 2)
- lamtor4 (late endosomal/lysosomal adaptor, MAPK and MTOR activator 4)
- minar1 (membrane integral NOTCH2 associated receptor 1)
- minar1l (membrane integral NOTCH2 associated receptor 1-like)
- mios (missing oocyte, meiosis regulator, homolog (Drosophila))
- nprl3 (NPR3-like, GATOR1 complex subunit)
- otud5a (OTU deubiquitinase 5a)
- otud5b (OTU deubiquitinase 5b)
- pim2 (Pim-2 proto-oncogene, serine/threonine kinase)
- prex2 (phosphatidylinositol-3,4,5-trisphosphate-dependent Rac exchange factor 2)
- prkaa1 (protein kinase, AMP-activated, alpha 1 catalytic subunit)
- prkaa2 (protein kinase, AMP-activated, alpha 2 catalytic subunit)
- rnf152 (ring finger protein 152)
- rragcb (Ras-related GTP binding Cb)
- rragd (ras-related GTP binding D)
- samtor (S-adenosylmethionine sensor upstream of mTORC1)
- seh1l (SEH1-like (S. cerevisiae))
- sesn1 (sestrin 1)
- sesn3 (sestrin 3)
- sesn4 (sestrin 4)
- sh3bp4a (SH3-domain binding protein 4a)
- si:ch211-250g4.3 (si:ch211-250g4.3)
- si:dkeyp-97e7.9 (si:dkeyp-97e7.9)
- slc38a9 (solute carrier family 38 member 9)
- smcr8b (Smith-Magenis syndrome chromosome region, candidate 8b)
- stambpl1 (STAM binding protein-like 1)
- tbc1d7 (TBC1 domain family, member 7)
- tnfaip8l1 (tumor necrosis factor, alpha-induced protein 8-like 1)
- tsc1b (TSC complex subunit 1b)
- tsc2 (TSC complex subunit 2)
- waca (WW domain containing adaptor with coiled-coil a)
- wdr24 (WD repeat domain 24)
- wdr59 (WD repeat domain 59)
